# DMRT2 (doublesex and mab-3 related transcription factor 2)

Organism: Homo sapiens
Source: ChEA3 tissue library, urinary
Content: genes co-expressed with the factor in samples of this tissue

Co-expressed genes (300):
FOXI1, INSYN1, CLNK, HEPACAM2, INPP5J, ATP6V0A4, UBE2QL1, PVALB, GPRC6A, RHCG, ASCL4, ATP6V0D2, KLK15, KLK3, CFTR, PACRG, DUSP15, SLC26A7, RP11-690G19.4, AVPR1A, PSKH2, OXGR1, SIX6, RHBG, MUC20P1,
SLC38A8, RCAN2, KIT, ERP27, LAMB4, TRGC1, GALNT17, LHX9, PLA2G4F, STAC2, KRTAP5-3, CPXM2, TMEM213, ATP6AP2, ATP6V1G3, SLC16A11, KLK4, SNTB1, KLK1, RP11-748L13.2, TMEM38A, SCIN, ODAD3, CPLX1, PGGHG,
SYT13, STAP1, ATP6V1B1, MARCHF11, CA12, OR13E1P, GCGR, CPT1B, CA2, PSG5, CEND1, CTB-31C7.3, ARAP1, AC005077.14, HSD11B2, LHFPL7, LIN7A, SLC4A1, GADD45G, ENTREP1, C3orf18, ENTPD2, PSG9, SLC49A3, BSND,
GRB14, WFDC2, PYY, ATP6V1A, PLA2G6, SORCS2, SYT17, OR13J1, TBC1D1, CLCNKB, MUC20, TP53INP2, CKMT1A, PRKCD, RNF152, ADGRF5, TMEM101, OGDHL, KCNQ1, FGF9, SLC4A9, KRTAP5-8, CHCHD10, LYNX1, GBA2,
HAGHL, OR1N1, ACSS1, DMTN, CPT1A, VEGFB, LL0XNC01-37G1.2, ATP6V1C2, SCNN1A, HYAL1, TLX2, TFCP2L1, HCN2, ACO2, DNASE1, KIF13B, TBC1D14, ANKRD29, FABP3, RILP, RP11-299H22.3, ACSS3, TRIM50, TOM1, PIP,
GOT1, MYRIP, COX7A1, AQP6, EPOR, SLC43A2, SMIM5, CEL, TMEM8B, ACAT1, CKMT2, COQ9, OXCT1, POU2AF3, SLC25A4, NKX6-1, OR51A4, ME3, NDUFA6, DHRS7, RGL3, MMP26, RTL9, C16orf89, MINDY1,
CGNL1, CLEC3B, GAS2L1, FAM24B, PDE1C, CTD-2021A8.3, ACADS, MAPRE3, ATP6V1H, FOXI2, AUH, FAM13C, MAG, PPP2R5A, ATP6AP1, GNG7, SULT1C2, BSG, CMTM4, PLEKHB2, ISCU, NHLRC4, TBC1D24, PXK, EFHD1,
DAB2IP, CAT, RP11-459D22.1, SPATA25, CRY2, NNT, CTSD, KIF21A, NRG3, OGDH, SVOPL, MAP1LC3A, LRRTM1, SPMIP6, FAM222A, NAPA, FXYD2, MPC1, ATP6V0C, OR51F5P, PLEKHB1, TSPAN9, ARL6, RAB17, EMX1,
RP3-474G15.1, OR1L8, AMPD3, ATP6V0B, BAIAP3, CALHM4, ACSL1, PLIN5, SLAMF6P1, MCRIP2, PTGER3, SPX, TPST2, ARHGAP18, ATP2B2, RAP1GAP, CRACR2B, ESRRA, ATP6V1E1, TMEM72, CDIP1, FBXO44, IMPA2, UGT2B25P, BCKDHA,
RP11-380D15.2, ACACB, HSPB7, CLYBL, PHYH, SH3TC1, GSTK1, ZDHHC23, IDH2, ERLN, TEX264, PGAP6, LRRN2, RP11-790I12.4, ZDHHC1, ABCA2, SHOC1, COQ10A, TCTA, CPQ, PRR5, CTNNA2, PIGQ, STIM1, CTSA,
CYSTM1, HIBADH, SRRM3, ARHGAP6, SLC39A13, PFKM, MGLL, LARGE2, ODAM, SERPINA5, RRAGD, NPTN, RP11-618I10.4, DNAJC4, ACAD10, GAS6, CERS4, RP11-326A19.5, TRPV4, LRRC14B, HADHB, CAPZA3, UGT2B28, SLC52A3, SDHD,
LTK, ARNT2, B4GALNT3, ULK3, THRSP, KLHL3, SLC2A12, AMFR, KLK2, CYP39A1, VDR, SMTNL1, IGFBP1, RP5-1187M17.10, GPAT3, SCAMP5, SGK2, NUCB1, F7, RP11-618I10.2, SYNGR3, PDHA1, DEFB1, ADGRG1, PPM1L
